GO term: regulation of Wnt signaling pathway
Species: Drosophila melanogaster
Database: Gene Ontology annotations
Description: Any process that modulates the frequency, rate or extent of the activity of the Wnt signal transduction pathway.
Identifier: GO:0030111
Synonyms: regulation of frizzled signaling pathway; regulation of frizzled signalling pathway; regulation of Wnt receptor signaling pathway; regulation of Wnt receptor signalling pathway; regulation of Wnt-activated signaling pathway
Parent terms: is a regulation of signal transduction
Regulates: regulates Wnt signaling pathway
Child terms with annotated genes: positive regulation of Wnt signaling pathway (64); negative regulation of Wnt signaling pathway (48); regulation of canonical Wnt signaling pathway (104); regulation of non-canonical Wnt signaling pathway (1)
Aspect: biological process
Evidence codes: IBA biological aspect of ancestor; IMP mutant phenotype

Genes annotated directly (3):
- por (porcupine): involved in, IMP PMID:8985181
- Vps26 (Vacuolar protein sorting 26): involved in, IMP PMID:18193032
- dgo (diego): involved in, IBA

Further genes annotated to more specific terms (111):
- aop (anterior open)
- Apc (APC-like)
- Apc2 (Adenomatous polyposis coli 2)
- apolpp (apolipophorin)
- ATP6AP2 (ATPase H+ transporting accessory protein 2)
- Axn (Axin)
- Bili (Band4.1 inhibitor LRP interactor)
- Cdc16 (Cell division cycle 16)
- CG11523 (uncharacterized protein)
- CG12147 (uncharacterized protein)
- CG14505 (uncharacterized protein)
- CG18467 (uncharacterized protein)
- CG2577 (uncharacterized protein)
- CG6420 (uncharacterized protein)
- CG7094 (uncharacterized protein)
- CG9062 (uncharacterized protein)
- CG9962 (uncharacterized protein)
- CkIalpha (Casein kinase Ialpha)
- Coop (Corepressor of Pangolin)
- Cow (Carrier of Wingless)
- crol (crooked legs)
- CtBP (C-terminal Binding Protein)
- ctrip (circadian trip)
- Cul1 (Cullin 1)
- CycY (Cyclin Y)
- dally (division abnormally delayed)
- dco (discs overgrown)
- Diap1 (Death-associated inhibitor of apoptosis 1)
- dlp (dally-like)
- Duba (Deubiquitinating enzyme A)
- dx (deltex)
- Dyrk2 (Dual-specificity tyrosine phosphorylation-regulated kinase 2)
- ebd1 (earthbound 1)
- Eip63E (Ecdysone-induced protein 63E)
- ewg (erect wing)
- flw (flapwing)
- Gint3 (GDI interacting protein 3)
- gish (gilgamesh)
- gro (groucho)
- Hipk (Homeodomain interacting protein kinase)
- hpo (hippo)
- HUWE1 (HECT, UBA and WWE domain containing E3 ubiquitin protein ligase 1)
- hyd (hyperplastic discs)
- hyx (hyrax)
- IFT43 (Intraflagellar transport 43)
- Kap3 (Kinesin associated protein 3)
- Klp64D (Kinesin-like protein at 64D)
- kto (kohtalo)
- lic (licorne)
- Lmpt (Limpet)
- mir-310 (mir-310 stem loop)
- mir-311 (mir-311 stem loop)
- mir-312 (mir-312 stem loop)
- mir-313 (mir-313 stem loop)
- mir-315 (mir-315 stem loop)
- mir-8 (mir-8 stem loop)
- Mmp2 (Matrix metalloproteinase 2)
- mts (microtubule star)
- nej (nejire)
- Nek2 (Nek2)
- nito (spenito)
- nkd (naked cuticle)
- nmo (nemo)
- nord (nord)
- Notum (notum)
- Nulp1 (Nuclear localized protein 1)
- ohgt (ohgata)
- Oseg1 (Outer segment 1)
- Oseg4 (Outer segment 4)
- otk (off-track)
- otk2 (off-track2)
- pav (pavarotti)
- pbl (pebble)
- peg (pegasus)
- phyl (phyllopod)
- Plc21C (Phospholipase C at 21C)
- pont (pontin)
- Pp1-87B (Protein phosphatase 1 at 87B)
- Pp1alpha-96A (Protein phosphatase 1alpha at 96A)
- Prosap (prosap)
- RanBP3 (Ran binding protein 3)
- Reck (Reversion-inducing-cysteine-rich protein with kazal motifs)
- rempA (reduced mechanoreceptor potential A)
- rept (reptin)
- Rho1 (Rho1)
- Rnf146 (Ring finger protein 146)
- Roc1a (Regulator of cullins 1a)
- RpS12 (Ribosomal protein S12)
- sgg (shaggy)
- Sin3A (Sin3A)
- skd (skuld)
- SkpA (SKP1-related A)
- slmb (supernumerary limbs)
- sona (sol narae)
- SoxN (SoxNeuro)
- spen (split ends)
- Ssdp (Sequence-specific single-stranded DNA-binding protein)
- Sulf1 (Sulfated)
- Swim (Secreted Wg-interacting molecule)
- TER94 (Transitional endoplasmic reticulum 94)
- Tnks (tankyrase)
- trbd (trabid)
- tum (tumbleweed)
- tws (twins)
- Usp12-46 (Ubiquitin-specific protease 12/46)
- Usp47 (Ubiquitin specific protease 47)
- Usp8 (Ubiquitin specific protease 8)
- Vps35 (Vacuolar protein sorting 35)
- wls (wntless)
- Wnk (Wnk kinase)
- wts (warts)
